Organism: Homo sapiens
Source: Enrichr library Rummagene kinases
Set type: gene sets mined from supplementary tables of open-access papers
Resource: https://rummagene.com/

Genes (1130):
TNFRSF21, SHISAL1, LAMA1, RMI2, IARS1, FBL, CENPU, EPB41L2, RPGRIP1L, CDH18, MCM8, ADAM8, DSC3, CASP8, CDKN3, AQP11, CFAP61, P2RY1, CENPQ, CDC20, PDIA3, UQCC5, IER3, STON2, LRRC49,
TMPO, KCNAB2, CTNNA2, SRSF7, LBX1, SIX1, CD44, LPAR2, ADM, PMF1, CCSAP, BAHCC1, MDH1, MTMR7, DNAJC22, SMC4, NAP1L1, KIF21B, IGFBP6, TGFBI, NANOGP8, STMN1, PLK1, SAPCD2, COX8A,
P2RX7, MARCKS, AGER, CSTB, PCDH1, RNF122, SPINK5, GAS2L3, SMIM8, TRIM34, CKAP2, RPL27A, FCGR1BP, TTLL7, RAD54B, TTF2, PHKG1, NPC2, DSN1, DHX58, ANXA2P2, LMNB1, SVOP, KCNK5, PAX7,
SAMD11, RGMB, HSP90B1, FPGT, TIAM1, CEP128, CLSPN, PPARG, CENPL, CDH24, CD200, TYMS, VCAN, CKB, RTKN2, ALDH16A1, CDKN2C, PER2, RPS29, ALCAM, ARL3, CENPX, GGT7, THSD7A, FOXE3,
PSRC1, STK33, VANGL2, CLDND1, HSP90B2P, TXN, CISH, ATXN7L1, TMEM258, SGO2, BRCA2, HEYL, BCKDHB, FAM107B, CCN1, FBXO5, ZWILCH, FGF7, WSCD1, KIFC3, IFI44L, ADAMTS14, KIF20A, CIP2A, CHL1,
DDAH1, PSMC3IP, PDE3B, CENPF, ACTB, CAMK2G, HES1, ARTN, ANO1, HIBADH, PSMB8, SLC40A1, OIP5, CCNB1, SMTN, PFN1, XRCC2, MXD3, GUCY1A1, HNRNPD, MCM3, FADS6, TPX2, RNASEH2C, CCDC18,
IQGAP3, ACRBP, STX3, XKR8, SPATA6, NTRK2, INTS7, KIFC1, NUAK2, SLC25A37, NOG, ATP5MC3, TLR2, CNDP2, KARS1, CSE1L, MASTL, ITIH5, PSMB5, UCP2, PBK, DCBLD1, UBXN2A, FGFR4, NME2,
PRKG2, IL33R, MTFR2, NOTCH1, KNSTRN, NUF2, DNMT1, MDH2, AGO2, GLP1R, CDCA3, ST3GAL6, PCDH18, GCNT1, MGST3, OLFML2A, RGS20, FANCI, SULT4A1, ACVR2B, DLGAP1, PLCB1, ID1, PDLIM1, TICRR,
BCO2, PCNA, PPIF, ATP8B4, HMGB1, CDC25C, ANKRD28, NEIL3, ATAD5, ACVRL1, LRRC32, CCNB2, FAM89A, OR51D1, PRKCB, SH3BP1, P4HB, CAND2, SYCE2, IRF1, UCHL1, SCFD2, CENPH, FGF22, ELAPOR2,
HMGA1, RCSD1, ISL1, ST8SIA1, EXTL1, TM6SF2, RCN3, TUBA1C, FITM1, ASPM, SH2D3C, IL6, RUVBL1, TNFSF15, POLA2, PAK6, AUNIP, E2F7, BRCA1, DNAH11, CDCA7, ADORA1, CENPE, SPCS3, MCUB,
RANGAP1, CYRIA, NCAPH, GDF11, APOLD1, LIG1, PDE4B, PHACTR1, CENPW, NDUFC1, PNKD, NCAPD2, DLL1, HIGD1A, EZH2, MSH2, PSMD8, IRS1, RAD51C, TXNDC17, VIM, IL18R1, SHROOM3, FHL2, DEPDC1,
FANCD2, ZBTB25, RUNDC3A, GAPDH, PTTG3P, GNG2, NCAPG2, POP1, TMEM59L, STC2, CCND2, MCM4, CISD1, RTP4, MIS18A, MYOD1, SOX9, MCCC1, TMEM106A, LYN, TRIP13, LSM3, PROM1, WNT9A, POU2F1,
CCN5, INPP4A, RUMY2, SLC6A13, LSM4, STAC2, DLX1, VRK1, LIN9, FOXK1, LPCAT3, CALML4, RPL11, COXFA4L2, CDKN2D, SMOC1, CKAP2L, ANGPT2, HELLS, MX2, PSTPIP1, FAM161A, LONP1, TSPO, RPA3,
MOV10, RUNX2, MEOX1, COPS9, CXCL1, TTK, TNC, PDE7B, RNASEH2A, SCN1A, HNRNPA1L3, ACSS3, RAB26, MYBL2, HNRNPA1, DUSP16, CENPP, GALNT7, ACTRT3, ORC1, POLE2, PCOLCE2, ITGA7, MDK, ZBTB3,
CDC25B, TUBB4B, SLFN13, FBLIM1, ITPRIP, MKI67, SLC16A1, POR, MATN2, IKZF2, SUSD5, MOB3B, MRC1, TUBB2A, KCTD8, RAD51AP1, PAG1, TUBA8, CATSPER2, CDKN1C, RECQL4, MIF, LGALS3BP, CENPN, KBTBD7,
CEP55, PDIA6, LCA5, RAB3A, CENPA, MIS18BP1, ITGB4, SUSD2, UNC13D, TANC2, ERICH5, GABRG1, DIPK2A, HMMR, TSPAN2, SLC14A1, SLC24A5, NETO1, OCIAD2, CTH, RPL37, PCLAF, WNT10B, CGAS, MELK,
TUBA1B, LFNG, AGBL5, PDGFA, CNTNAP4, GDNF, CDCA5, PCED1B, SMAD6, TNFSF13, LITAF, CHST15, RUMY1, SNRPA, SLC7A8, ABTB3, EEF1A1, TRAF5, NDUFS4, KIF5A, SLCO5A1, ESM1, TWIST1, NNAT, IFIH1,
DDIAS, KANK4, LAMA5, LRRCC1, PAN2, PDE1B, NSD2, CYYR1, CDC25A, IGFBP2, DCBLD2, DGKB, LDHB, CTC1, ERO1A, CENPO, TCF19, E2F1, LURAP1L, GEN1, TUBB6, PTTG1, FABP3, TOR2A, SLFN11,
HEXIM2, MGLL, CCDC12, SV2A, HR, ANXA6, SOX8, PAGR1, ARMH4, PPP1R3B, CA3, SNAI2, ACSL6, CDCA8, SPIB, TSTD1, BORA, NT5E, UROS, HYLS1, GASK1B, RHBDF2, MAPK8IP1, CKS1B, RFFL,
KCNH7, GJB3, NDC1, RBM44, GRIA1, P3H2, CREB5, FILIP1L, LAYN, MEGF6, NAP1L5, ECT2, PPP1R27, TACC3, STMN2, CHRNA3, FAM110A, TC2N, ZBTB18, GLIPR2, MINAR1, RPL3, PSMB6, ACSL5, CHST5,
DTL, PCK2, RELL1, PTCH2, GSTM5, DECR1, SACK1D, ANP32A, NIPSNAP3B, DNAJC6, FST, NPM3, ID3, BUB1, EPHB6, TSPAN9, SCN7A, SLC16A11, PRELP, RGS10, CHST11, GLRB, ATP5IF1, FRRS1, TET1,
SF3B5, APELA, PARM1, JAKMIP3, NRM, PRR11, CCDC167, SORD, ADAMTS1, SHCBP1, GBP5, PLCG2, MBOAT1, RPS6KA1, PTPRN, TMEM196, ANKRD10, HNRNPA1L2, CEP152, PODXL, CHTF18, FRMD4B, HOPX, MMS22L, IGFBP5,
PCBP3, SEM1, RARRES1, TUBB, LCP1, CDK1, RFX3, SP140, KIF18B, DDX39A, ANLN, FKBP11, MRPS15, HOGA1, MTBP, DAZAP1, CCDC34, PRKAR1B, UBALD2, ARHGAP45, NME2P1, PGAM4, CD37, NR1D1, RAD18,
ADAMTS9, MT1X, OGN, CXCL10, GINS4, CDCA2, CDON, PRC1, SPDL1, LSM6, RPL22L1, TONSL, FOXM1, RPS10, ACTA1, SHMT2, KIF15, PLIN3, OGG1, SIM2, HMGA2, GRID2, PSTK, KERA, SMURF2,
CHST1, IFI35, LPCAT1, ADH5, DBP, LACC1, ALDH5A1, DSP, CPXM1, ZCCHC3, WDHD1, RPS28, BICD1, SPAG5, ATP5F1EP2, SEMA6B, PLCD4, CCDC158, COL17A1, KIF24, KIF20B, MGME1, BCHE, STING1, UQCC2,
VGF, EHBP1, CADM1, MCM5, NCAPG, GRIP1, CDT1, TSPAN15, AHCY, SKA1, CCDC88B, EYA2, GATA2, NACA, KNL1, PAPPA, ACOX2, ATP5F1E, SUB1, DLGAP3, DNAJC15, NDC80, DPYSL4, EXO1, CTSO,
CDC6, POFUT3, MCM7, GINS1, MT2A, SDF2L1, HRH2, DDIT4, CHD5, BANK1, NIPSNAP3A, PHF19, CHAF1A, PHGDH, LAPTM5, DLX2, PRKCQ, LIPT2, CCDC50, ARG2, SHTN1, EFNB3, LBR, ATOH8, SLC38A3,
E2F2, KIF18A, CRISPLD1, PSD, KIFAP3, AS3MT, RSRC1, NANOG, SMAD9, PRDX1, POLR1D, TROAP, DOK5, ARID3A, CHCHD10, GTSE1, CDK3, HENMT1, QPRT, SLF2, RABGGTB, RAP2B, ID2, MMP19, POLE,
ADGRG1, KNTC1, RPL17, PCTP, BSG, H2AZ2, SERPINH1, FAM149A, CYP2B6, ATP1A2, TOP2A, BIRC5, TGFB3, NCAPD3, SP7, CCN3, GGT5, DDR1, EMILIN2, SPC24, AP1S1, KIF23, ATP8A1, PRDX5, ECSCR,
SKA3, CENPK, RUMY3, ARAP3, PIANP, GIPC3, DUSP7, HLF, ADAMTS4, PAX8, CORO1A, NUSAP1, PC, STK31, EPSTI1, HDGF, AGTR1, SGO1, IPPK, GSDMD, GPRC5C, PCP4L1, FABP7, HNMT, NCOR2,
DEPTOR, PAK4, GMNN, SPARCL1, KIF14, ENO1, HEY1, SOX12, MYF5, H2AC20, TTYH3, MYB, POC1A, TUBB2B, ETV1, NDRG4, MMP11, STXBP6, ST6GAL1, SLC39A10, SOCS2, GSTM3, RFX5, KIF22, SP140L,
BCAM, TNFSF8, PSPH, COX17, XPO1, UPP1, AURKB, RRM1, SPC25, CLMN, SLC39A8, JAKMIP2, RPLP2, NUDT14, MACC1, FIGNL1, SRSF12, DLGAP5, TINAGL1, CRB2, TMEM40, IDH2, MDFI, FGF1, LIPG,
BLM, ANXA2, ELN, AQP4, TRAF1, CLEC3B, MBP, FZD5, POLD1, PEG10, TRERF1, RAPGEF3, FZD3, STIL, GRIK2, ARL6IP1, MEST, MCM2, PCSK4, CHEK1, E2F8, DKKL1, ID4, PPP4C, HJURP,
CORO6, CHST9, CXCL2, BUB1B, PYCARD, RHNO1, DICER1, RASSF4, CENPS, EHHADH, HPGD, AMPD3, TDP1, ATP5ME, DUSP8, MSTN, PSD4, CCNF, PTRHD1, CHEK2, GRP, MYBL1, UHRF1, TRAIP, ARHGAP33,
PLK4, RDM1, ADD3, CXCL6, NASP, PTPRN2, TOP1, CEMIP2, KPNA2, FEN1, IL7R, RPN2, ATAD2, DNA2, FGFR2, SGPL1, MCM10, RACGAP1, RNF145, TMEM200C, KCNH2, IRX3, NEFH, FAM234B, SLC7A11,
PIMREG, EEF1A1P5, IL15, CXCL3, ANGPT4, EMILIN1, PGAM1, GPAT3, HMGN1, KLHL32, PIK3R3, UBASH3B, ALG8, NFIA, ACSF2, RCOR2, DUT, MAGOHB, SLC7A5, ABRACL, TOMM5, NABP1, NIPSNAP1, IFIT1, RRM2,
FRMPD1, ESCO2, GNAT1, TSPAN11, IQGAP2, CRLF1, SEMA3F, BCL11B, ULK4, DTYMK, GJC1, CPAP, TK1, MND1, RGS17, ST8SIA4, MET, WWC1, CDC42EP1, CIT, POLE4, VEGFC, ABCC6, MAP4K4, LNP1,
BLVRB, RAD54L, FGF5, IFIT1B, CXCL5, IL31RA, DAPP1, OTOG, DKK2, CASP5, ADA, COX7A2P2, NEDD9, DLX3, CENPS-CORT, FRMD4A, EPDR1, FOXP4, HDDC2, NCALD, NTS, CPT1C, MPP7, ASF1B, SPSB4,
SMC2, ERRFI1, BCAT1, NUP210L, CEP72, TRIM47, FCGR1A, STK32C, TRIM59, TAGLN2, HYAL3, VWA3B, LRRC15, HMGB2, CBLN4, ARHGEF39, ZYG11A, ARF3, HSPB7, UGCG, PLXNA2, EIF3F, LRR1, SELENBP1, CFAP90,
NT5DC1, SUCLG2, SYT17, CASP4, PKHD1, GRAMD2A, SNRPE, LPP, ITGA1, PLA2G7, LMNB2, CKS2, PMF1-BGLAP, MAP3K21, MOGAT1, CHST6, POSTN, DIAPH3, CALR, AANAT, SPEG, IGFBP3, EYA1, CARD10, IL10RB,
KBTBD11, SLC22A23, PIWIL4, RRAS2, AMIGO2, MTUS1, ANP32CP, FAM13C, DNAJC12, DOK6, RIMS3, DRC10, SOD1, DAAM2, PLEK2, LIN7A, GJA5, POLQ, PCCB, NUDT5, LRIG3, H2AZ1, ZNF462, NEMP1, MX1,
TMEM160, PSAT1, CCNA2, MRTFA, GHITM, CERK, KIAA1549, CPA5, RUMY4, ESPL1, ABCA1, ACAT1, CEP78, LPL, GINS2, DYNLT2B, KIF11, G2E3, ZGRF1, ERGIC1, RGS3, NDUFA12, RPL24, SH2B2, PTMA,
GUCY1B1, POLR1F, NOTCH3, LRRN3, AUH, CTNNA3, BRIP1, MEGF10, CHAF1B, PTTG2, FER1L6, HAPLN3, NRP1, FMN1, RPL35A, RPRM, ODAD1, DEPDC1B, CMC2, AAAS, SH3BGR, CIART, UBA7, DBF4, UBE2C,
HUNK, INHBE, CTSC, COXFA4, PAX3, KDM6B, PCDH17, RNASE4, LGALS1, FBN2, NUDT1, RNFT2, GSTM1, NES, PARPBP, NANOGP1, GALM, NME1-NME2, BCAR3, NEK2, REEP4, PTPRR, TMEM26, MRPS24, TMEM65,
BUB1B-PAK6, WDR86, RPS23, COX7A2, AURKA, SLC9A9, KIF2C, ARHGAP26, PM20D1, SMTNL2, MARCKSL1, CCDC69, ADGRL1, UBE2S, RAD51, PGAM2, CBX2, CA4, TSPAN5, VASN, GLI1, PLEKHG4, MAP3K11, INCENP, CDC45,
CENPT, RPL7, SNAI1, PDIA4, SLC6A17

Set: PMC8685427-DataSheet6.XLSX-DEGs Down In DM inputvsGM Input-Gene Name DMPK
Study: PMC8685427
